# Gigantism

Organism: Homo sapiens
Source: Enrichr library Rare Diseases GeneRIF Gene Lists
Set type: genes associated with a disease
Resource: https://www.ncbi.nlm.nih.gov/gene/about-generif

Genes (33):
AGGF1, AIP, APLN, CDKN1C, CTNNB1, CXDUPQ26.3, DPP4, FABP4, FGF2, GH1, GHR, GHRH, GPC3, GPR101, H19, HSD11B1, IGFBP3, IGSF1, IRAK1, KCNQ1OT1, MEN1, MIR146A, MSTN, NSD1, PDE2A,
PDE4A, PTH, TCF20, TENM2, TNF, TNFSF10, TRAF6, UCP1
